Organism: Homo sapiens
Source: ChEA3 tissue library, breast
Content: genes co-expressed with the factor in samples of this tissue

Co-expressed genes (300):
HERC3, RP1-168P16.3, OR8B6P, RP11-136H13.2, PIGHP1, RPSAP4, RP11-747H12.5, OFD1P15Y, RPSAP18, RPSAP42, MYL6P4, CTC-250P20.2, ZNF807P, RP4-635A23.3, RPL17P2, RP1-13D10.3, RP11-435F17.3, RP11-24C14.1, EIF4EP4, ZNF735, NCAPH2, RPL21P11, COX4I1P2, F11R, OR8B7P,
RP11-77K12.1, SFT2D3, PHF5AP1, RP11-574F21.3, THEM7P, HNRNPA1P34, TMEM221, RP11-690I21.3, RPL17P44, VN1R46P, TPT1P7, RP11-290D2.5, RP4-725G10.3, RP11-226L15.1, ELMO2, RP3-399J4.4, RP11-635N19.2, RPL23AP71, RPSAP74, RP11-97C18.1, AC064836.3, RPSAP21, RP13-235E23.1, CAMK4, CHIAP2,
TAS2R62P, PP2D1, IL6STP1, SYT11, RP11-481E4.1, RP11-325L12.5, RP11-184C23.4, RP1-317E23.6, AC037459.4, KLRG1, RP11-397G5.2, RP11-956J14.2, RP11-618P13.1, HNRNPA1P21, ANGPT4, NECAP1, RP11-697H10.1, PZP2P, ZNF479, TPT1P10, FRMD4B, DDX59, SDCBPP3, RP11-255H23.2, RSPH4A,
PTDSS1, RPL10AP3, TPT1P14, RPL32P34, USP12PY, RP11-400K9.1, HCLS1, PPIAP15, RP11-216N21.1, ACP4, HSPA8P11, RP11-38C17.1, ZNF408, RPL3P7, ZNF610, RP11-433P17.1, NUP210L, RP11-574M7.2, AC027612.3, XXYAC-YRM2136_A.2, RP11-108F13.2, TMEM170A, AC109815.2, RP11-341D18.6, BCL7B,
CTD-2160D9.1, RPL3P12, RPL23AP55, RPL23AP11, RP11-646D13.1, RP11-404O13.4, ACAP1, SEC31A, RPS7P12, MTND5P2, TPT1P2, RP11-137N23.1, RP5-827C21.1, RPS24P16, CTD-2349P21.1, ARMCX4, TMCC3, AGPS, NDUFS3, ABC7-42391500H16.4, AC092798.2, OR8B1P, GS1-531I17.3, AC144530.1, GRM6,
RP11-745A24.1, CARF, SETD2, DBN1, VENTXP4, ZNF721, RP13-726E6.2, HSPH1, KMT2C, ZNF137P, RP1-203P18.1, RPSAP76, NR1D1, DNAH10, ZC3HAV1L, TPT1P5, RPL32P9, TOE1, GOLGA5P1, NOTCH2P1, RP11-391L3.5, SPATA21, RP11-216N21.2, MOV10L1, GZMA,
RPL17P33, RP4-742C19.12, RPL23AP74, PTCH1, DENND6A, TPRX1, RP11-411B10.4, AC007969.5, AC015688.3, TVP23CP1, SERBP1P1, EEF1DP1, RPSAP47, RPL3P11, MKRN9P, MTCO1P11, PPIAP25, QRICH1, RP11-111H13.1, PPIAP21, RAC2, SMCO1, RP11-383G10.3, RAD51, SPDYE21,
ZNF679, RP11-64C12.3, MAT2A, JUNB, PRPS1, TSEN2, TBX21, AC004158.1, RPSAP19, AC019050.1, PABPC1P9, SPTBN5, BBIP1, KRT17P6, RPS15P5, APLF, RP11-177B4.1, ADNP2, HNRNPLP2, YTHDF2, RP5-882O7.4, CCR8, RP11-572F4.1, RP1-290I10.2, WDR38,
NDOR1, PLA2G15, DCAF4L1, RPL3P3, MED11, HLA-T, SPDYE18, CCR7, RP11-106J23.1, HSPA8P4, ZXDA, FAM197Y6, RPSAP61, SLX1B, RP1-4G17.5, RP11-624L12.1, FAM197Y2, API5P1, ASTL, TOMM20P4, RPL3P10, FAM53C, ALG1, ADRA2B, PA2G4P3,
ARL6IP1P2, RNF40, BICD2, ILKAP, CYCSP52, RPL7L1P3, RPL23AP19, CHRM5, RP11-360O19.5, WNT10A, SIK3, AC068491.3, CTD-2370N5.3, TRAV26-2, CTD-3105H18.16, AC007679.1, RP11-25H11.1, KIF9, PPARG, FO538757.1, IL12RB1, BCL6, TTC21B, GABRA2, RP11-215A21.2,
SDR16C6P, RP4-614C10.3, TPT1P9, TMUB1, ATP8B5P, HSPA8P9, CA11, TP53RK, GPR25, ADSS1, AC009963.6, RP11-781E19.1, RPSAP49, AC079834.1, PFN1P1, RPL17P22, TMEM233, KATNIP, ADAD2, PDSS1P1, XAGE5, AC005251.3, RPL23P10, ARFGAP2, SMIM35,
CTD-3018O17.6, RP11-405L18.4, HPCAL4, RPL3P13, RPSAP9, RP11-613M5.2, RP11-264F23.1, AC092933.4, G6PC2, AC004386.4, CTC-340A15.1, CDK5R1, CTD-2550O8.7, TPT1P3, RP4-635E18.9, BP-21201H5.1, AC094019.4, RP11-452N17.1, BCL2L11, HSP90AB3P, SLC28A2, RP11-2C24.9, RP11-179H18.5, RPS7P10, ZNF416

Transcription factor: GFI1 (growth factor independent 1 transcriptional repressor)
